Disease: xeroderma pigmentosum group C
Species: Mus musculus
Database: Rat Genome Database disease ontology annotations
Description: A xeroderma pigmentosum characterized by increased propensity to develop malignant melanoma that has material basis in mutation in the XPC gene on chromosome 3p25.
Identifier: DOID:0110844
Synonyms: Xeroderma Pigmentosum, Complementation Group C; xeroderma pigmentosum III; XP3; XPC; XPCC; XP group C
Parent terms: is a xeroderma pigmentosum
Evidence codes: IAGP association of genotype and phenotype; ISO sequence orthology

Genes annotated directly (2):
- Ercc2 (excision repair cross-complementing rodent repair deficiency, complementation group 2): ISO from ClinVar PMID:25741868
- Xpc (xeroderma pigmentosum, complementation group C): IAGP from MouseDO; ISO from CTD; ISO from OMIM; 1 more
